Organism: Xenopus laevis
Source: Gene Ontology annotations
Aspect: biological process
Further genes annotated only to more specific terms: 493
Evidence codes: IDA direct assay; IEA electronic annotation; ISS sequence or structural similarity

Genes annotated directly (5):
- usp34.L (ubiquitin specific peptidase 34 L homeolog): acts upstream of or within, IEA
- aurkb.S (aurora kinase B S homeolog): acts upstream of or within, ISS
- usp34.S (ubiquitin specific peptidase 34 S homeolog): acts upstream of or within, IEA
- sumf1.L (sulfatase modifying factor 1 L homeolog): acts upstream of or within, IEA
- aurkb.L (aurora kinase B L homeolog): acts upstream of or within, IDA PMID:11350965; ISS

GO term: post-translational protein modification
The process of covalently altering one or more amino acids in a protein after the protein has been completely translated and released from the ribosome.
Identifier: GO:0043687
Synonyms: post-translational amino acid modification; post-translational modification; posttranslational amino acid modification; posttranslational modification; posttranslational protein modification; PTM
Parent terms: is a protein modification process
Child terms with annotated genes: protein poly-ADP-ribosylation (1); protein auto-ADP-ribosylation (1); protein modification by small protein conjugation or removal (494)
